Organism: Macaca mulatta
Source: Gene Ontology annotations
Aspect: biological process
Evidence codes: IEA electronic annotation

Genes annotated directly (2):
- NPR2 (natriuretic peptide receptor 2): involved in, IEA
- PRICKLE1 (prickle planar cell polarity protein 1): involved in, IEA

GO term: post-anal tail morphogenesis
The process in which a post-anal tail is generated and organized. A post-anal tail is a muscular region of the body that extends posterior to the anus. The post-anal tail may aid locomotion and balance.
Identifier: GO:0036342
Parent terms: is a anatomical structure morphogenesis
